microRNA set: Bladder outlet obstruction
Species: Homo sapiens
Database: miEAA, MNDR precursor

microRNAs (1):
- hsa-mir-29a
